# Monocyte progenitor cell, Blood

Organism: Homo sapiens
Source: CellMarker 2.0
Tissue: Blood
Condition: normal

Marker genes (3):
- CD14 (CD14 molecule): experiment (PMID 33352111)
- CD33 (CD33 molecule): experiment (PMID 33352111)
- MPEG1 (macrophage expressed 1): experiment (PMID 33352111)

Cell Ontology: CL:0000557
Papers: Integrative Single-Cell RNA-Seq and ATAC-Seq Analysis of Human Developmental Hematopoiesis. Cell stem cell 2020 (PMID 33352111)
